Organism: Xenopus laevis
Source: Gene Ontology annotations
Aspect: biological process
Evidence codes: IEA electronic annotation

Genes annotated directly (2):
- nr3c1.L (nuclear receptor subfamily 3 group C member 1 L homeolog): acts upstream of or within, IEA
- nr3c1.S (nuclear receptor subfamily 3 group C member 1 S homeolog): acts upstream of or within, IEA

GO term: nuclear receptor-mediated glucocorticoid signaling pathway
A nuclear receptor-mediated signaling pathway initiated by a glucocorticoid binding to an intracellular receptor of the nuclear receptor protein family, and ending with regulation of a downstream cellular process, e.g. transcription.
Identifier: GO:0042921
Synonyms: intracellular glucocorticoid receptor signaling pathway
Parent terms: is a nuclear receptor-mediated corticosteroid signaling pathway
